alcohol O-acetyltransferase activity
Candida tropicalis MYA-3404, Gene Ontology annotations

Catalysis of the reaction: acetyl-CoA + an alcohol = CoA + an acetyl ester.

Identifier: GO:0004026
Parent terms: is a O-acetyltransferase activity; is a alcohol O-acyltransferase activity
Aspect: molecular function
Evidence codes: IEA electronic annotation

Genes annotated directly (3):
- ATF1 (Atf1p): enables, IEA
- CTRG_02561 (alcohol O-acetyltransferase): enables, IEA
- CTRG_01505 (N-acetyltransferase): enables, IEA
